dATP diphosphatase activity
Homo sapiens, Gene Ontology annotations

Catalysis of the reaction: dATP + H2O = dAMP + H+ + diphosphate.

Identifier: GO:0008828
Synonyms: 2-hydroxy-(d)ATP pyrophosphatase activity; 2-hydroxy-(deoxy)adenosine-triphosphate pyrophosphatase activity; dATP pyrophosphohydrolase activity
Parent terms: is a nucleoside triphosphate diphosphatase activity
Aspect: molecular function
Evidence codes: IDA direct assay; IEA electronic annotation

Genes annotated directly (1):
- NUDT1 (nudix hydrolase 1): enables, IDA PMID:11139615; IEA
